Gene set: SLC25A31
Species: Homo sapiens
Database: Harmonizome dataset Pathway Commons Protein-Protein Interactions
Description: solute carrier family 25 (mitochondrial carrier; adenine nucleotide translocator), member 31. Mitochondrial ADP/ATP carriers, such as SLC25A31, are nuclear-coded mitochondrial proteins that catalyze the exchange of ATP generated in mitochondria by ATP synthase (see MIM 108729) against ADP produced in cytosol by most energy-consuming reactions (Dolce et al., 2005 [PubMed 15670820]).[supplied by OMIM, Mar 2008] (NCBI Entrez Gene Database, 83447)
Link: http://www.ncbi.nlm.nih.gov/gene/83447
Set type: interacting protein
Association: protein-protein associations from low-throughput or high-throughput protein-protein interaction data
Measurement: association by data aggregation

Genes (62):
TUBB, RPL22, MATR3, PIK3R2, YWHAE, DHX15, ENY2, H2AC25, SYNCRIP, H2AC6, SLC25A5, H2AC20, ATXN2L, YWHAQ, H2AC7, CPSF1, HNRNPH1, RPL23, H2AC13, IRS4, HNRNPR, WDR6, ACTG2, ILF2, H2AC4,
HNRNPU, YWHAZ, HNRNPC, H4C6, HNRNPK, RPS12, SLC25A6, HNRNPF, DHX30, HNRNPA2B1, DHX9, HNRNPL, PIK3CA, HNRNPUL1, H2AC19, PCID2, UBC, YWHAB, H2AJ, SLC25A4, PABPN1, FUS, HNRNPAB, ZDHHC17, EEF1A1,
ACTA2, HNRNPA1, RPS3, PABPC1, RPS18, PPP4C, YBX1, H2AC14, HNRNPH3, ILF3, H2AC12, EEF1A1P5
